# negative regulation of cellular protein localization

Organism: Homo sapiens
Source: miEAA, miRPathDB GO Biological process mature

microRNAs (5):
hsa-miR-103a-3p, hsa-miR-133a-3p, hsa-miR-155-5p, hsa-miR-574-3p, hsa-miR-15b-5p
